GO term: cellular response to tumor necrosis factor
Species: Canis lupus familiaris
Database: Gene Ontology annotations
Description: Any process that results in a change in state or activity of a cell (in terms of movement, secretion, enzyme production, gene expression, etc.) as a result of a tumor necrosis factor stimulus.
Identifier: GO:0071356
Synonyms: cellular response to TNF
Parent terms: is a response to tumor necrosis factor; is a cellular response to cytokine stimulus
Child terms with annotated genes: tumor necrosis factor-mediated signaling pathway (33)
Aspect: biological process
Evidence codes: IEA electronic annotation; IMP mutant phenotype

Genes annotated directly (1):
- ARHGEF2 (Rho/Rac guanine nucleotide exchange factor 2): involved in, IMP PMID:22711822; IEA

Genes annotated directly: involved in, IEA (37):
- ADAMTS12 (ADAM metallopeptidase with thrombospondin type 1 motif 12)
- AKAP13 (A-kinase anchoring protein 13)
- ANKRD1 (ankyrin repeat domain 1)
- ARHGEF18 (Rho/Rac guanine nucleotide exchange factor 18)
- ARHGEF28 (Rho guanine nucleotide exchange factor 28)
- ASAH1 (N-acylsphingosine amidohydrolase 1)
- BCL3 (BCL3 transcription coactivator)
- BRCA1 (BRCA1 DNA repair associated)
- CACTIN (cactin, spliceosome C complex subunit)
- CHUK (component of inhibitor of nuclear factor kappa B kinase complex)
- CRHBP (corticotropin releasing hormone binding protein)
- CXCL8 (C-X-C motif chemokine ligand 8)
- DAB2IP (DAB2 interacting protein)
- DCSTAMP (dendrocyte expressed seven transmembrane protein)
- GATA3 (GATA binding protein 3)
- GBA1 (glucosylceramidase beta 1)
- GBP1 (guanylate binding protein 1)
- GPER1 (G protein-coupled estrogen receptor 1)
- GSDME (gasdermin E)
- HAS2 (hyaluronan synthase 2)
- IKBKB (inhibitor of nuclear factor kappa B kinase subunit beta)
- INPP5K (inositol polyphosphate-5-phosphatase K)
- NFE2L2 (NFE2 like bZIP transcription factor 2)
- NFKB1 (nuclear factor kappa B subunit 1)
- NFKBIA (NFKB inhibitor alpha)
- NFKBIE (NFKB inhibitor epsilon)
- NKX3-1 (NK3 homeobox 1)
- NR1D1 (nuclear receptor subfamily 1 group D member 1)
- OCSTAMP (osteoclast stimulatory transmembrane protein)
- PYCARD (PYD and CARD domain containing)
- RELA (RELA proto-oncogene, NF-kB subunit)
- RIPK1 (receptor interacting serine/threonine kinase 1)
- SFRP1 (secreted frizzled related protein 1)
- TANK (TRAF family member associated NFKB activator)
- ZFP36 (ZFP36 ring finger protein)
- ZFP36L1 (ZFP36 ring finger protein like 1)
- ZFP36L2 (ZFP36 ring finger protein like 2)

Further genes annotated to more specific terms (28):
- BIRC2 (baculoviral IAP repeat containing 2)
- CARD14 (caspase recruitment domain family member 14)
- CD70 (CD70 molecule)
- COMMD7 (COMM domain containing 7)
- FAS (Fas cell surface death receptor)
- FOXO3 (forkhead box O3)
- ILK (integrin linked kinase)
- JAK2 (Janus kinase 2)
- NR2C2 (nuclear receptor subfamily 2 group C member 2)
- NSMAF (neutral sphingomyelinase activation associated factor)
- PLVAP (plasmalemma vesicle associated protein)
- PTK2B (protein tyrosine kinase 2 beta)
- RRAGA (Ras related GTP binding A)
- ST18 (ST18 C2H2C-type zinc finger transcription factor)
- TIFA (TRAF interacting protein with forkhead associated domain)
- TNF (tumor necrosis factor)
- TNFRSF11A (TNF receptor superfamily member 11a)
- TNFRSF13C (TNF receptor superfamily member 13C)
- TNFRSF17 (TNF receptor superfamily member 17)
- TNFRSF18 (TNF receptor superfamily member 18)
- TNFRSF1A (TNF receptor superfamily member 1A)
- TNFRSF1B (TNF receptor superfamily member 1B)
- TNFRSF4 (TNF receptor superfamily member 4)
- TNFSF18 (TNF superfamily member 18)
- TRAF2 (TNF receptor associated factor 2)
- TRAF3 (TNF receptor associated factor 3)
- TRAF3IP2 (TRAF3 interacting protein 2)
- TRAF5 (TNF receptor associated factor 5)
